Organism: Homo sapiens
Source: miEAA, GO Annotations indirect mature

microRNAs (457):
hsa-let-7a-5p, hsa-let-7b-5p, hsa-let-7c-5p, hsa-miR-1-3p, hsa-miR-106a-5p, hsa-miR-106b-5p, hsa-miR-10a-5p, hsa-miR-10b-5p, hsa-miR-1207-3p, hsa-miR-1207-5p, hsa-miR-122-3p, hsa-miR-122-5p, hsa-miR-1225-3p, hsa-miR-1228-3p, hsa-miR-1233-5p, hsa-miR-1237-3p, hsa-miR-1238-5p, hsa-miR-124-3p, hsa-miR-1245b-5p, hsa-miR-1247-3p, hsa-miR-1249-5p, hsa-miR-1257, hsa-miR-125a-5p, hsa-miR-125b-1-3p, hsa-miR-125b-5p,
hsa-miR-126-5p, hsa-miR-1260a, hsa-miR-1260b, hsa-miR-1264, hsa-miR-1267, hsa-miR-1270, hsa-miR-1277-5p, hsa-miR-128-3p, hsa-miR-1282, hsa-miR-1284, hsa-miR-1285-3p, hsa-miR-1289, hsa-miR-129-5p, hsa-miR-1292-3p, hsa-miR-1296-3p, hsa-miR-1297, hsa-miR-1303, hsa-miR-1307-3p, hsa-miR-130a-3p, hsa-miR-130b-3p, hsa-miR-135b-3p, hsa-miR-137-3p, hsa-miR-140-3p, hsa-miR-142-3p, hsa-miR-143-5p,
hsa-miR-146a-5p, hsa-miR-146b-5p, hsa-miR-148a-3p, hsa-miR-148b-3p, hsa-miR-149-3p, hsa-miR-149-5p, hsa-miR-150-3p, hsa-miR-150-5p, hsa-miR-151a-5p, hsa-miR-153-3p, hsa-miR-155-3p, hsa-miR-155-5p, hsa-miR-15a-5p, hsa-miR-16-5p, hsa-miR-17-5p, hsa-miR-181a-5p, hsa-miR-181b-5p, hsa-miR-181c-5p, hsa-miR-181d-5p, hsa-miR-182-3p, hsa-miR-183-3p, hsa-miR-183-5p, hsa-miR-185-5p, hsa-miR-186-5p, hsa-miR-188-3p,
hsa-miR-18a-5p, hsa-miR-18b-3p, hsa-miR-1909-3p, hsa-miR-190a-3p, hsa-miR-191-5p, hsa-miR-192-5p, hsa-miR-193b-3p, hsa-miR-193b-5p, hsa-miR-194-3p, hsa-miR-196a-3p, hsa-miR-197-3p, hsa-miR-1972, hsa-miR-1976, hsa-miR-19a-3p, hsa-miR-19b-3p, hsa-miR-200a-3p, hsa-miR-203a-3p, hsa-miR-205-3p, hsa-miR-206, hsa-miR-20a-5p, hsa-miR-20b-5p, hsa-miR-21-5p, hsa-miR-2110, hsa-miR-214-3p, hsa-miR-214-5p,
hsa-miR-215-5p, hsa-miR-216a-3p, hsa-miR-218-5p, hsa-miR-221-3p, hsa-miR-221-5p, hsa-miR-222-3p, hsa-miR-222-5p, hsa-miR-223-3p, hsa-miR-223-5p, hsa-miR-2276-3p, hsa-miR-24-3p, hsa-miR-25-3p, hsa-miR-26a-1-3p, hsa-miR-26a-5p, hsa-miR-26b-5p, hsa-miR-27a-3p, hsa-miR-27b-3p, hsa-miR-28-3p, hsa-miR-28-5p, hsa-miR-297, hsa-miR-29b-2-5p, hsa-miR-29b-3p, hsa-miR-300, hsa-miR-301a-3p, hsa-miR-301b-3p,
hsa-miR-302a-5p, hsa-miR-3065-5p, hsa-miR-30a-3p, hsa-miR-30a-5p, hsa-miR-30b-5p, hsa-miR-30c-5p, hsa-miR-30d-3p, hsa-miR-30d-5p, hsa-miR-30e-3p, hsa-miR-30e-5p, hsa-miR-3123, hsa-miR-3135b, hsa-miR-3142, hsa-miR-3144-3p, hsa-miR-3148, hsa-miR-3149, hsa-miR-3153, hsa-miR-3156-3p, hsa-miR-3157-3p, hsa-miR-3165, hsa-miR-3177-5p, hsa-miR-3187-5p, hsa-miR-3198, hsa-miR-3199, hsa-miR-32-5p,
hsa-miR-320a-3p, hsa-miR-324-5p, hsa-miR-330-3p, hsa-miR-330-5p, hsa-miR-331-3p, hsa-miR-335-3p, hsa-miR-335-5p, hsa-miR-34a-5p, hsa-miR-34b-3p, hsa-miR-34c-5p, hsa-miR-3529-3p, hsa-miR-3613-3p, hsa-miR-3614-3p, hsa-miR-3614-5p, hsa-miR-3620-3p, hsa-miR-3622a-3p, hsa-miR-3622a-5p, hsa-miR-3622b-3p, hsa-miR-363-3p, hsa-miR-3650, hsa-miR-3652, hsa-miR-365a-5p, hsa-miR-365b-5p, hsa-miR-3666, hsa-miR-367-3p,
hsa-miR-367-5p, hsa-miR-3674, hsa-miR-3680-5p, hsa-miR-3681-3p, hsa-miR-3691-3p, hsa-miR-371a-5p, hsa-miR-371b-5p, hsa-miR-372-5p, hsa-miR-373-5p, hsa-miR-375-3p, hsa-miR-376a-5p, hsa-miR-377-3p, hsa-miR-378a-3p, hsa-miR-378j, hsa-miR-382-5p, hsa-miR-3922-5p, hsa-miR-3924, hsa-miR-3925-5p, hsa-miR-3927-5p, hsa-miR-3929, hsa-miR-3940-5p, hsa-miR-409-3p, hsa-miR-410-5p, hsa-miR-411-5p, hsa-miR-4251,
hsa-miR-4252, hsa-miR-4269, hsa-miR-4271, hsa-miR-4276, hsa-miR-4279, hsa-miR-4282, hsa-miR-4284, hsa-miR-4286, hsa-miR-4294, hsa-miR-4295, hsa-miR-4301, hsa-miR-4306, hsa-miR-4309, hsa-miR-4423-5p, hsa-miR-4427, hsa-miR-4430, hsa-miR-4434, hsa-miR-4438, hsa-miR-4465, hsa-miR-4476, hsa-miR-4477a, hsa-miR-4478, hsa-miR-4481, hsa-miR-449b-3p, hsa-miR-4501,
hsa-miR-4507, hsa-miR-4510, hsa-miR-4516, hsa-miR-4517, hsa-miR-4531, hsa-miR-4533, hsa-miR-4534, hsa-miR-454-3p, hsa-miR-454-5p, hsa-miR-4635, hsa-miR-4638-5p, hsa-miR-4644, hsa-miR-4650-5p, hsa-miR-4651, hsa-miR-4658, hsa-miR-4662a-5p, hsa-miR-4668-5p, hsa-miR-4676-5p, hsa-miR-4677-3p, hsa-miR-4679, hsa-miR-4680-3p, hsa-miR-4682, hsa-miR-4695-3p, hsa-miR-4697-3p, hsa-miR-4699-5p,
hsa-miR-4719, hsa-miR-4722-3p, hsa-miR-4725-3p, hsa-miR-4728-5p, hsa-miR-4731-5p, hsa-miR-4736, hsa-miR-4740-3p, hsa-miR-4745-5p, hsa-miR-4758-5p, hsa-miR-4760-5p, hsa-miR-4763-3p, hsa-miR-4764-3p, hsa-miR-4786-3p, hsa-miR-4793-3p, hsa-miR-4795-5p, hsa-miR-4798-3p, hsa-miR-483-5p, hsa-miR-484, hsa-miR-485-5p, hsa-miR-490-3p, hsa-miR-491-5p, hsa-miR-492, hsa-miR-493-5p, hsa-miR-495-3p, hsa-miR-498-5p,
hsa-miR-5003-3p, hsa-miR-5003-5p, hsa-miR-500b-3p, hsa-miR-5011-5p, hsa-miR-504-3p, hsa-miR-504-5p, hsa-miR-505-5p, hsa-miR-506-5p, hsa-miR-5089-5p, hsa-miR-511-3p, hsa-miR-512-3p, hsa-miR-513b-3p, hsa-miR-5187-3p, hsa-miR-5189-5p, hsa-miR-518c-3p, hsa-miR-518d-5p, hsa-miR-518e-5p, hsa-miR-518f-5p, hsa-miR-5193, hsa-miR-5196-3p, hsa-miR-5197-5p, hsa-miR-519a-3p, hsa-miR-519a-5p, hsa-miR-519b-3p, hsa-miR-519b-5p,
hsa-miR-519c-3p, hsa-miR-519c-5p, hsa-miR-519d-3p, hsa-miR-520c-5p, hsa-miR-520g-3p, hsa-miR-520g-5p, hsa-miR-520h, hsa-miR-522-5p, hsa-miR-523-5p, hsa-miR-526a-5p, hsa-miR-526b-3p, hsa-miR-539-5p, hsa-miR-548aj-5p, hsa-miR-548an, hsa-miR-548c-3p, hsa-miR-548f-5p, hsa-miR-548g-5p, hsa-miR-548x-5p, hsa-miR-556-3p, hsa-miR-5571-3p, hsa-miR-5579-5p, hsa-miR-5580-3p, hsa-miR-5582-5p, hsa-miR-5583-3p, hsa-miR-5587-3p,
hsa-miR-5589-5p, hsa-miR-567, hsa-miR-5680, hsa-miR-5688, hsa-miR-5693, hsa-miR-5697, hsa-miR-5698, hsa-miR-570-3p, hsa-miR-5702, hsa-miR-5703, hsa-miR-574-5p, hsa-miR-575, hsa-miR-582-3p, hsa-miR-591, hsa-miR-593-5p, hsa-miR-595, hsa-miR-597-5p, hsa-miR-605-5p, hsa-miR-608, hsa-miR-612, hsa-miR-6127, hsa-miR-6129, hsa-miR-6130, hsa-miR-6132, hsa-miR-6133,
hsa-miR-615-3p, hsa-miR-616-5p, hsa-miR-619-5p, hsa-miR-620, hsa-miR-622, hsa-miR-638, hsa-miR-6499-3p, hsa-miR-6500-3p, hsa-miR-6501-5p, hsa-miR-6504-3p, hsa-miR-6506-5p, hsa-miR-6511b-5p, hsa-miR-6512-3p, hsa-miR-6513-3p, hsa-miR-6514-5p, hsa-miR-652-3p, hsa-miR-660-3p, hsa-miR-663a, hsa-miR-6715b-5p, hsa-miR-6720-5p, hsa-miR-6722-3p, hsa-miR-6727-3p, hsa-miR-6731-5p, hsa-miR-6733-5p, hsa-miR-6739-5p,
hsa-miR-6741-3p, hsa-miR-6747-3p, hsa-miR-6749-3p, hsa-miR-6750-3p, hsa-miR-6751-5p, hsa-miR-6752-5p, hsa-miR-6755-3p, hsa-miR-6756-5p, hsa-miR-6760-5p, hsa-miR-6765-3p, hsa-miR-6766-5p, hsa-miR-6778-3p, hsa-miR-6778-5p, hsa-miR-6780b-5p, hsa-miR-6782-3p, hsa-miR-6785-5p, hsa-miR-6790-5p, hsa-miR-6793-5p, hsa-miR-6797-5p, hsa-miR-6800-5p, hsa-miR-6802-3p, hsa-miR-6803-5p, hsa-miR-6806-5p, hsa-miR-6807-5p, hsa-miR-6811-5p,
hsa-miR-6812-3p, hsa-miR-6814-5p, hsa-miR-6825-5p, hsa-miR-6832-5p, hsa-miR-6835-5p, hsa-miR-6836-5p, hsa-miR-6839-5p, hsa-miR-6842-5p, hsa-miR-6849-3p, hsa-miR-6858-3p, hsa-miR-6860, hsa-miR-6865-3p, hsa-miR-6867-5p, hsa-miR-6868-5p, hsa-miR-6869-5p, hsa-miR-6876-5p, hsa-miR-6880-5p, hsa-miR-6882-5p, hsa-miR-6883-5p, hsa-miR-7-1-3p, hsa-miR-7-2-3p, hsa-miR-7-5p, hsa-miR-7110-5p, hsa-miR-7150, hsa-miR-7151-3p,
hsa-miR-744-3p, hsa-miR-765, hsa-miR-766-3p, hsa-miR-766-5p, hsa-miR-767-5p, hsa-miR-7703, hsa-miR-7850-5p, hsa-miR-8052, hsa-miR-8061, hsa-miR-8062, hsa-miR-8071, hsa-miR-8073, hsa-miR-8082, hsa-miR-8085, hsa-miR-873-3p, hsa-miR-873-5p, hsa-miR-874-3p, hsa-miR-875-5p, hsa-miR-877-5p, hsa-miR-891a-3p, hsa-miR-892c-5p, hsa-miR-9-5p, hsa-miR-92a-1-5p, hsa-miR-92a-2-5p, hsa-miR-92a-3p,
hsa-miR-92b-3p, hsa-miR-93-5p, hsa-miR-937-5p, hsa-miR-939-3p, hsa-miR-9500, hsa-miR-96-5p, hsa-miR-98-5p

microRNA set: copper ion binding (GO:0005507)
